Organism: Homo sapiens
Source: miEAA, GO Annotations indirect mature

microRNAs (43):
hsa-miR-1277-5p hsa-miR-128-3p hsa-miR-149-3p hsa-miR-190a-3p hsa-miR-204-5p hsa-miR-211-5p hsa-miR-215-3p hsa-miR-216a-3p hsa-miR-2467-3p hsa-miR-2467-5p hsa-miR-25-3p hsa-miR-26b-5p hsa-miR-3186-3p hsa-miR-32-5p hsa-miR-34a-5p hsa-miR-3606-3p hsa-miR-363-3p hsa-miR-367-3p hsa-miR-3681-3p hsa-miR-377-3p hsa-miR-410-3p hsa-miR-4446-5p hsa-miR-4635 hsa-miR-4728-5p hsa-miR-4755-5p
hsa-miR-5006-3p hsa-miR-5011-5p hsa-miR-513a-3p hsa-miR-513c-3p hsa-miR-526b-5p hsa-miR-548c-3p hsa-miR-5589-3p hsa-miR-578 hsa-miR-623 hsa-miR-6773-3p hsa-miR-6781-5p hsa-miR-6785-5p hsa-miR-6832-3p hsa-miR-6883-5p hsa-miR-7112-5p hsa-miR-760 hsa-miR-92a-3p hsa-miR-92b-3p

microRNA set: microtubule nucleator activity (GO:0140490)
